microRNA set: NONMMUG036687
Species: Mus musculus
Database: miEAA, NPInter mature

microRNAs (23):
- mmu-miR-6240
- mmu-miR-18a-5p
- mmu-miR-22-3p
- mmu-miR-181d-5p
- mmu-miR-532-5p
- mmu-miR-320-3p
- mmu-miR-5127
- mmu-miR-1249-3p
- mmu-miR-493-3p
- mmu-miR-882
- mmu-miR-338-3p
- mmu-miR-3473a
- mmu-miR-1193-3p
- mmu-miR-6341
- mmu-miR-193a-3p
- mmu-miR-18b-5p
- mmu-miR-185-5p
- mmu-miR-342-3p
- mmu-miR-181a-5p
- mmu-miR-96-5p
- mmu-miR-181c-5p
- mmu-miR-181b-5p
- mmu-miR-370-3p
